FASTING INSULIN
Homo sapiens, Enrichr library GWAS Catalog 2025

Set type: genes mapped to variants associated with a trait
Resource: https://www.ebi.ac.uk/gwas

Genes (60):
ABO, ADCY5, AMER3, AR, ARL15, ASB13, BCL2, BLK, CALML3, CHRDL1, COBLL1, COL4A2, DCUN1D1, DNAH10, DPYSL5, EYA2, FAM13A, FOXP4, GCKR, GLIS3, GRB10, GYS2, HDAC7, HHIP, HMGA2,
IGF1, IMMP2L, INSR, IRS1, ITIH3, KIF26B, KLF14, LYPLAL1, MACROD1, MAP2K7, MCCC1, MICB, MYBL2, NALCN, NKX2-6, NUDT3, PDE3A, PDGFC, PEPD, PHTF2, PPARG, PTEN, QKI, RBL2, RPS10-NUDT3,
RSPO3, SDCBP, SMIM29, SYT1, TCF7L2, TET2, TLE4, TMEM18, TRAIP, VEGFA
